Ryanodine receptor complex
Homo sapiens, Enrichr library Jensen COMPARTMENTS

Set type: proteins located in a subcellular compartment
Resource: http://compartments.jensenlab.org/

Genes (172):
AKAP6, ANK2, ASPH, ATP11A, ATP2A1, ATP2A2, ATP2A3, ATP2B4, ATP2C1, ATP5PF, ATXN2, BIN1, CABIN1, CACNA1C, CACNA1D, CACNA1S, CACNB1, CACNG1, CALB1, CALM1, CALM2, CALM3, CALR, CAMK2D, CANX,
CAPN10, CAPN3, CASP12, CASP3, CASQ1, CASQ2, CASR, CAV1, CAV3, CCK, CD2AP, CD38, CEP70, CHERP, CHRNA4, CISH, CLIC1, CLIC2, CNR1, COLQ, CREB1, CRISP2, CSN3, CYBB, DHRS7C,
DMD, DRD1, ECH1, EDN1, EDNRB, FBXO22, FKBP1A, FKBP1B, FKBP1C, FXYD1, GAPDH, GGN, GJA1, GLE1, GRM1, GRM5, GSTM2, GSTO1, HOMER1, HPGDS, HRC, HRH1, HSA-MIR-24-3P, HSPA5, INS,
ITPR1, ITPR2, ITPR3, ITPRID2, JPH1, JPH2, JSRP1, JUP, KCNA4, KCNN3, KNG1, LMO4, LPAR2, LSR, MAP3K11, MCU, MGAM, MSRA, MTM1, MTMR14, MUSK, MYH6, NEB, NGDN, NOS1,
NOS3, NOX4, ORAI1, ORAI2, ORAI3, OXT, P2RY1, PCAT4, PDE4A, PKD2, PKD2L2, PLAAT5, PLCB1, PNPLA8, PPP1R1A, PPP2R3A, PRKACA, PRR16, PRY, PRY2, PRYP3, PRYP4, PSEN1, PSEN2, PVALB,
PVR, QDPR, RANBP10, RAPGEF3, RAPGEF4, REN, RERG, RPE65, RYR1, RYR2, RYR3, S100A1, SACS, SELENON, SLC22A7, SLC8A1, SLN, SMDT1, SMS, SNRNP27, SOCS6, SPRY2, SPSB1, SPSB3, SPSB4,
SRI, SRL, STIM1, SYPL2, TFDP3, TMEM109, TMEM38A, TMEM38B, TNFRSF25, TPCN1, TPCN2, TPM2, TPM3, TRD-GTC9, TRDN, TRPC1, TRPC3, TRPM3, TRPM4, TTN, VPS51, XK
